microRNA set: Atherosclerosis
Species: Rattus norvegicus
Database: miEAA, miRWalk Diseases mature

microRNAs (1):
- rno-miR-21-5p
